Organism: Mus musculus
Source: Rat Genome Database disease ontology annotations
Evidence codes: IAGP association of genotype and phenotype; ISO sequence orthology

Genes annotated directly (1):
- Ercc3 (excision repair cross-complementing rodent repair deficiency, complementation group 3): IAGP from MouseDO; ISO from CTD; ISO from OMIM; 1 more

Disease: xeroderma pigmentosum group B
A xeroderma pigmentosum characterized by that has material basis in mutation in the ERCC3 gene on chromosome 2q14.
Identifier: DOID:0110850
Synonyms: xeroderma pigmentosum, complementation group B; XPB; XPBC
Parent terms: is a xeroderma pigmentosum
